Cell type: Myofibroblast, Kidney
Species: Homo sapiens
Database: singleCellBase
Papers: Spatiotemporal immune zonation of the Human kidney
Tissue: Kidney

Markers, PMID 31604275 (1):
PDGFRB
